Organism: Drosophila melanogaster
Source: Alliance of Genome Resources curated wild-type expression

Genes expressed here (9):
- lz (lozenge): (pupal stage P7, in situ reporter) PMID:14706701
- Orco (Odorant receptor co-receptor): (adult stage, in situ reporter) PMID:15084278; (adult stage, RNA in situ) PMID:19135896
- Obp19d (Odorant-binding protein 19d): (adult stage, RNA in situ) PMID:7545907
- pros (prospero): (adult stage, in situ reporter) PMID:9592110
- Or67d (Odorant receptor 67d): (adult stage, in situ reporter) PMID:20551440
- eys (eyes shut): (adult stage, immunohistochemistry) PMID:19135896; (adult stage, immunohistochemistry) PMID:21964331; 1 more
- Or47b (Odorant receptor 47b): (adult stage, in situ reporter) PMID:20551440
- ATP8B (ATPase 8B): (adult stage, immunohistochemistry) PMID:24651716
- Obp28a (Odorant-binding protein 28a): (adult stage, immunohistochemistry) PMID:11754509; (adult stage, RNA in situ) PMID:7545907

Further genes annotated to more specific terms (25):
Gr21a Gr63a Obp19a Obp83a Obp83b Or10a Or22a Or22b Or33c Or42b Or43b Or47a Or49a Or49b Or56a Or59b Or67a Or67b Or67c Or69a Or82a Or85a Or85b Or92a Or98a

Structure: basiconic sensillum of antennal segment 3
Sensillum of antennal segment 3 that has its pores arranged in characteristic arrays (Gonzales et al., 2021). These can be divided into large, thin and small subtypes (Shanbhag et al., 1999; Gonzales et al., 2021).
Identifier: FBbt:00004174
Synonyms: sensillum basiconicum of antennal segment 3
Parent terms: is a antennal segment 3 sense organ; is a basiconic sensillum; is a adult antennal sensillum
Child terms with annotated genes: large basiconic sensillum of antennal segment 3 (16); small basiconic sensillum of antennal segment 3 (14); antennal basiconic sensillum ab4 (3)
